TG(16:0/20:4(5Z,8Z,11Z,14Z)/20:1(11Z))
Homo sapiens, Harmonizome dataset HMDB Metabolites of Enzymes

Link: http://www.hmdb.ca/metabolites/HMDB44370
Set type: metabolite
Association: protein-metabolite associations by manual literature curation
Measurement: association by literature curation

Genes (34):
DGAT1 MOGAT1 APOE MOGAT2 CES1 MGLL APOA1 DGAT2 CPT1A APOC3 PLB1 CETP LIPE P4HB PNLIPRP2 MTTP LIPC APOA5 SLC27A1 LIPF PNPLA3 LPL CPT1B CEL PNPLA4
LIPA CD36 MOGAT3 PNLIPRP1 APOB APOA4 LIPG PNLIP CPT2
